DSIF complex
Mus musculus, Gene Ontology annotations

A heterodimeric protein complex formed of Spt4 and Spt5 proteins which is expressed in eukaryotes from yeast to man. DSIF is an inhibitory elongation factor that promotes RNA polymerase II transcriptional pausing, but can also stimulate transcriptional elongation under certain conditions, and may play a role in RNA processing via its physical association with mRNA capping enzymes.

Identifier: GO:0032044
Synonyms: 5,6-Dichloro-1-beta-D-ribofuranosylbenzimidazole sensitivity inducing factor complex; DRB sensitivity inducing factor complex; Spt4-Spt5 complex; Spt5-Spt4 complex
Parent terms: is a transcription elongation factor complex
Aspect: cellular component
Evidence codes: IBA biological aspect of ancestor; IEA electronic annotation; ISO sequence orthology; ISS sequence or structural similarity

Genes annotated directly (3):
- Supt5 (suppressor of Ty 5, DSIF elongation factor subunit): part of, ISS; IBA; IEA; ISO
- Supt4b (SPT4B, DSIF elongation factor subunit): part of, ISS; IBA; ISO
- Supt4a (SPT4A, DSIF elongation factor subunit): part of, ISS; IBA; IEA; ISO
